Organism: Homo sapiens
Source: Enrichr library PFOCR Pathways 2023
Set type: genes read from a pathway figure of a published paper
Resource: https://pfocr.wikipathways.org/

Genes (10):
BAD, EGFR, GAB2, KIT, MAPK1, MAPK9, MET, NFKB1, PRKCA, RAF1

Gene set: PMC5168844 F1
Study: PMC5168844
